Organism: Homo sapiens
Source: ChEA3 tissue library, muscle
Content: genes co-expressed with the factor in samples of this tissue

Co-expressed genes (299):
CTTNBP2, SALL2, LIN7A, TDRP, NSUN7, GRIP1, DLG3, KDM5B, RHPN2, HCN4, PLEKHA8, WASF1, LIX1, EZR, DCAKD, DSP, DNAJC6, CIMAP3, CDC14B, TBX5, ROR2, ETV1, TBX20, MSX2, TRPC1,
PTPRD, KCNIP4, ARHGAP42, WEE1, CXXC4, TMEM51, ELAPOR2, PHF21A, PURG, SINHCAF, ASXL3, KCNH7, ZMYM3, ZC4H2, CACNB2, ACVR1B, SGPL1, WNK3, TRIM24, NOL4L, WLS, STK26, SMARCA1, FIGN, PCDHA3,
DAB1, CES5AP1, PKP2, UNC119, NINL, RBPMS, ARL5B, ZNF608, CBL, KRT8, PDK3, CARMIL1, USP51, SPMIP4, RP11-415I12.2, PDK1, EFNA5, GATA5, SALL1, PTPN13, ZNF521, SLC39A10, VPS37D, NAV2, GJA3,
NETO1, TET1, TGIF2, WASF3, IGF2BP1, NCCRP1, SENP1, PCYT1B, PCDH7, EFNA4, CBX5, HS2ST1, TMEM200C, PLAG1, RAB38, CAND1, FAM169A, PRDM6, FBN2, CDK19, EPHB2, AFF2, FGF10, NUDT4, PCDHAC1,
SLC36A4, MLLT3, ARID3B, SEC61A2, IGF2BP3, MYCN, HIC2, NIPSNAP1, POTEF, TJP1, MYOCD, SKIDA1, CHRNA3, EPB41L3, EHMT2, CDK14, BMP2, PRICKLE1, RYBP, MEIS3, RNF38, LSAMP, MEX3A, IGF2BP2, MACROH2A2,
MEIS2, GPC6, VWDE, EFNB3, SGPP2, JADE3, MCC, SLC2A3, XPR1, SORD, KDM1A, INTS6L, KNDC1, TRIM71, NSD3, CGNL1, CACNB3, HABP4, MYEF2, TNFRSF19, ADGRL1, HSD17B14, ISL1, CYFIP2, SORCS3,
KIAA0753, GDF11, MID1, SFRP1, DNALI1, RHOBTB3, RNMT, IFT140, SPINT2, NREP, TMEM200B, NRSN2, VPS35, DPP3P2, TANC2, MACROH2A1, COL4A6, FGD6, LRCH2, LDHB, DENND5B, GATA4, HOOK1, ISOC1, TMEFF1,
DCAF7, PGAM1, ODAM, SHROOM2, KDM3A, FGD1, REST, RUNX1T1, GUCY1B1, ATP1B2, NLGN3, MEIS1, SPPL3, TMEM185A, CXADR, SAMTOR, KRT19, CTPS2, FAT3, EPB41L1, PDGFD, MAP9, LPIN2, SDK1, NYNRIN,
PRKCZ, CDH2, KIF26B, RYR2, MSANTD3-TMEFF1, FZD2, RIMS3, DOK6, BIK, PRKCI, GCA, AKIRIN1, CERS4, APLP2, LTBP1, SLC35D2, DIP2B, SLC31A1, ZNF702P, IRF2BPL, GATA6, ATP1A1, INPP5F, PLPPR3, CDH3,
BMP5, HOXB3, NCKIPSD, FBXL7, ZC2HC1A, CERK, NELL2, SMAD6, RYK, HTR1B, NHSL3, RNASEH1P1, TMEM178A, STRBP, LRRC1, BBX, FBXO17, BBS1, SMIM1, LL0XNC01-240C2.1, MAP3K1, CSRP2, CDCA7L, VANGL2, SETD5,
PRTG, CCDC6, PHC1P1, SIAH2, ERC2, DSC2, SLC2A14, TRIM2, PHF21B, CNTN5, UNC5C, CRACD, CEP57, LEF1, KIAA1958, CAPRIN1, MTA3, RP11-549A6.1, FGF18, YY1, AL034550.1, TBC1D5, FBH1, PTPRK, KCNMB4,
PCDHA2, TOX, ADAMTS19, NLGN1, CACHD1, FRMD4B, ZNF607, TMTC2, MTCH1, ABI2, QPRT, GPR161, KIRREL2, LRRTM1, NID2, DSG2, RALYL, IGSF3, TUSC3, COL4A5, ARMH4, SS18, TRPC3, RBFOX2

Transcription factor: PBX3 (PBX homeobox 3)
